# DIASTOLIC BP X ALCOHOL CONSUMPTION INTERACTION (2DF TEST)

Organism: Homo sapiens
Source: Enrichr library GWAS Catalog 2025
Set type: genes mapped to variants associated with a trait
Resource: https://www.ebi.ac.uk/gwas

Genes (67):
- ACE (angiotensin I converting enzyme)
- ADO (2-aminoethanethiol dioxygenase)
- ADRB1 (adrenoceptor beta 1)
- AGT (angiotensinogen)
- ALDH2 (aldehyde dehydrogenase 2 family member)
- ARHGAP42 (Rho GTPase activating protein 42)
- ATP2B1 (ATPase plasma membrane Ca2+ transporting 1)
- ATXN2 (ataxin 2)
- BRAP (BRCA1 associated protein)
- CABCOCO1 (ciliary associated calcium binding coiled-coil 1)
- CACNB2 (calcium voltage-gated channel auxiliary subunit beta 2)
- CASZ1 (castor zinc finger 1)
- CEP170 (centrosomal protein 170)
- CLCN6 (Cl-/H+ antiporter 6)
- EBF1 (EBF transcription factor 1)
- EVX1 (even-skipped homeobox 1)
- FER1L5 (fer-1 like family member 5)
- FES (FES proto-oncogene, tyrosine kinase)
- FGF5 (fibroblast growth factor 5)
- FURIN (furin, paired basic amino acid cleaving enzyme)
- GRB14 (growth factor receptor bound protein 14)
- GUCY1A1 (guanylate cyclase 1 soluble subunit alpha 1)
- H4C3 (H4 clustered histone 3)
- HECTD4 (HECT domain E3 ubiquitin protein ligase 4)
- HOXC4 (homeobox C4)
- INSR (insulin receptor)
- IRAK1BP1 (interleukin 1 receptor associated kinase 1 binding protein 1)
- KAT5 (lysine acetyltransferase 5)
- KCNK3 (potassium two pore domain channel subfamily K member 3)
- KIAA2013 (KIAA2013)
- LRRC10B (leucine rich repeat containing 10B)
- LSP1 (lymphocyte specific protein 1)
- MDM4 (MDM4 regulator of p53)
- MECOM (MDS1 and EVI1 complex locus)
- MOV10 (Mov10 RNA helicase)
- MSRA (methionine sulfoxide reductase A)
- NAA25 (N-alpha-acetyltransferase 25, NatB auxiliary subunit)
- NEK10 (NIMA related kinase 10)
- NOS3 (nitric oxide synthase 3)
- NPPB (natriuretic peptide B)
- NPR3 (natriuretic peptide receptor 3)
- PCNX3 (pecanex 3)
- PDE10A (phosphodiesterase 10A)
- PDE1A (phosphodiesterase 1A)
- PINX1 (PIN2 (TERF1) interacting telomerase inhibitor 1)
- PLEKHA7 (pleckstrin homology domain containing A7)
- PLEKHG1 (pleckstrin homology and RhoGEF domain containing G1)
- PLOD1 (procollagen-lysine,2-oxoglutarate 5-dioxygenase 1)
- POC1B (POC1 centriolar protein B)
- PPP1R3B (protein phosphatase 1 regulatory subunit 3B)
- PRAG1 (PEAK1 related, kinase-activating pseudokinase 1)
- RPP25 (ribonuclease P/MRP subunit p25)
- RSPO3 (R-spondin 3)
- SCAMP2 (secretory carrier membrane protein 2)
- SDCCAG8 (SHH signaling and ciliogenesis regulator SDCCAG8)
- SH2B3 (SH2B adaptor protein 3)
- SIPA1 (signal-induced proliferation-associated 1)
- SLC39A8 (solute carrier family 39 member 8)
- SLC4A7 (solute carrier family 4 member 7)
- SOX6 (SRY-box transcription factor 6)
- ST7L (suppression of tumorigenicity 7 like)
- TBX3 (T-box transcription factor 3)
- TNKS (tankyrase)
- TRIM36 (tripartite motif containing 36)
- ULK4 (unc-51 like kinase 4)
- ZNF652 (zinc finger protein 652)
- ZNF831 (zinc finger protein 831)
